# abnormally ventrally curved tail

Organism: Xenopus laevis
Source: Xenbase phenotype annotations

Abnormal(ly) curved ventral of tail (Temporary definition).

Genes whose perturbation gives this phenotype (3):
- sia1.L (siamois homeodomain 1 L homeolog): morpholino injection PMID:21295564
- lef1.S (lymphoid enhancer binding factor 1 S homeolog): morpholino injection PMID:16291789
- lef1.L (lymphoid enhancer binding factor 1 L homeolog): morpholino injection PMID:16291789

Identifier: XPO:0115547
